Brugada syndrome 5
Homo sapiens, Rat Genome Database disease ontology annotations

A Brugada syndrome that has material basis in heterozygous mutation in the SCN1B gene on chromosome 19q13.

Identifier: DOID:0110222
Synonyms: BRGDA5
Parent terms: is a Brugada syndrome
Evidence codes: EXP inferred from experiment; IAGP association of genotype and phenotype

Genes annotated directly (1):
- SCN1B (sodium voltage-gated channel beta subunit 1): EXP from CTD; IAGP from ClinVar; IAGP from OMIM; 19 more
